neuromuscular process
Bos taurus, Gene Ontology annotations

Any process pertaining to the functions of the nervous and muscular systems of an organism.

Identifier: GO:0050905
Synonyms: neuromotor process; neuromuscular physiological process
Parent terms: is a nervous system process
Child terms with annotated genes: startle response (4); musculoskeletal movement (21); neuromuscular process controlling posture (2); neuromuscular process controlling balance (15)
Aspect: biological process
Evidence codes: IBA biological aspect of ancestor; IEA electronic annotation

Genes annotated directly (1):
- OPA3 (outer mitochondrial membrane lipid metabolism regulator OPA3): involved in, IBA

Genes annotated directly: involved in, IEA (6):
- UBA5 (ubiquitin like modifier activating enzyme 5)
- HOXA1 (homeobox A1)
- KCNQ1 (potassium voltage-gated channel subfamily Q member 1)
- STRA6 (signaling receptor and transporter of retinol STRA6)
- CNTNAP1 (contactin associated protein 1)
- EDNRA (endothelin receptor type A)

Further genes annotated to more specific terms (40):
CDH23, CHRNA1, CHRNB1, CHRND, CHRNE, CHRNG, CLRN1, DLG4, DRD3, GAA, GLRA1, GLRB, JSRP1, KCNMA1, MAP1A, MB, MYH14, MYH7, MYO7A, NEFL, NEUROG1, NLGN2, PAFAH1B1, PCDH15, SHANK1,
STAC, STAC3, SYNM, TCAP, TIFAB, TMEM150C, TNNC1, TNNI1, TNNI3, TNNT1, TNNT3, TUBA1A, USH1C, USH1G, VTI1A
